Organism: Homo sapiens
Source: Harmonizome dataset HMDB Metabolites of Enzymes
Set type: metabolite
Association: protein-metabolite associations by manual literature curation
Measurement: association by literature curation

Genes (34):
- APOA1 (apolipoprotein A1)
- APOA4 (apolipoprotein A4)
- APOA5 (apolipoprotein A5)
- APOB (apolipoprotein B)
- APOC3 (apolipoprotein C3)
- APOE (apolipoprotein E)
- CD36 (CD36 molecule (CD36 blood group))
- CEL (carboxyl ester lipase)
- CES1 (carboxylesterase 1)
- CETP (cholesteryl ester transfer protein)
- CPT1A (carnitine palmitoyltransferase 1A)
- CPT1B (carnitine palmitoyltransferase 1B)
- CPT2 (carnitine palmitoyltransferase 2)
- DGAT1 (diacylglycerol O-acyltransferase 1)
- DGAT2 (diacylglycerol O-acyltransferase 2)
- LIPA (lipase A, lysosomal acid type)
- LIPC (lipase C, hepatic type)
- LIPE (lipase E, hormone sensitive type)
- LIPF (lipase F, gastric type)
- LIPG (lipase G, endothelial type)
- LPL (lipoprotein lipase)
- MGLL (monoglyceride lipase)
- MOGAT1 (monoacylglycerol O-acyltransferase 1)
- MOGAT2 (monoacylglycerol O-acyltransferase 2)
- MOGAT3 (monoacylglycerol O-acyltransferase 3)
- MTTP (microsomal triglyceride transfer protein)
- P4HB (prolyl 4-hydroxylase subunit beta)
- PLB1 (phospholipase B1)
- PNLIP (pancreatic lipase)
- PNLIPRP1 (pancreatic lipase related protein 1)
- PNLIPRP2 (pancreatic lipase related protein 2 (gene/pseudogene))
- PNPLA3 (patatin like domain 3, 1-acylglycerol-3-phosphate O-acyltransferase)
- PNPLA4 (patatin like domain 4, phospholipase and triacylglycerol lipase)
- SLC27A1 (solute carrier family 27 member 1)

Gene set: TG(18:4(6Z,9Z,12Z,15Z)/18:3(9Z,12Z,15Z)/o-18:0)
Link: http://www.hmdb.ca/metabolites/HMDB55500
